CD40LG
Homo sapiens, Harmonizome dataset Hub Proteins Protein-Protein Interactions

CD40 ligand. The protein encoded by this gene is expressed on the surface of T cells. It regulates B cell function by engaging CD40 on the B cell surface. A defect in this gene results in an inability to undergo immunoglobulin class switch and is associated with hyper-IgM syndrome. [provided by RefSeq, Jul 2008] (NCBI Entrez Gene Database, 959)

Link: http://www.ncbi.nlm.nih.gov/gene/959
Set type: hub protein
Association: protein-hub protein associations from aggregated protein-protein interaction data
Measurement: association by data aggregation

Genes (101):
RPS17P3, RPL7A, CYLD, RPLP0, RPL7AP7, DHX15, PWP2, DDX23, SMARCB1, TAF10, COX15, JAG2, MCM5, MRPL10, RFC3, SLA, CD40LG, RPS13, NHP2, SDC1, ATG9A, ARF4, RFC1, POLR1H, CDK9,
PRPF6, BYSL, RCL1, TAF1, TRIM21, RNR2, RPS3, PIN4, HSPBP1, ABCC1, TAF5, MRPL16, AAR2, SPSB1, MED7, CCR4, DKC1, PKN1, TAP2, NSMCE3, ESF1, GPAT3, NOP14, RO60, IL2RG,
HLA-DPB2, TGFBR2, GLI2, NR4A2, CDC27, MRPL9, PCF11, VTA1, DDX52, TAF12, RPL30, SAE1, ABCC8, CLPB, PLEKHB1, KRR1, GAR1, SERPINH1, POP7, SNRPC, SETD2, APEX2, NXF1, CHTF18, PITX2,
TAF13, DPH1, APPBP2, DHX8, CELA1, HPSE, CTR9, ATP6V1C1, PPAN, EXOSC5, PWP1, SNX4, TCERG1, FAR1, MED31, PPIP5K1, ARRB1, EXOSC7, GBP2, GTF2H1, UTP23, NCBP2, RFC2, RPL5, KAT2A,
PUS7
